Transcription factor: Cdx2 (caudal type homeobox 2) (part 1 of 4)
Species: Mus musculus
Database: UniBind robust binding sites
Method: ChIP-seq peaks with a well-placed motif match, within 1000 bases of a transcription start site; from most of the collection's experiments

Genes with a site, most supported first (9599):
Gm17234, Rock2, Hoxc5, Mir615, Pde9a, Trim2, Prame62, Gm53044, Gm29430, Hoxa4, Nr6a1, ENSMUSG00000088699, Kmt5c, Cnep1r1, Dnm2, Vil1, Dennd1b, Gm37423, ENSMUSG00000112102, Platr19, Foxn3, Hoxc6, Hoxc4, Gm19696, Gm50298,
Hoxd4, 5730596B20Rik, Smarcad1, 2310008N11Rik, Zdhhc7, A130014A01Rik, Nabp1, Gm52958, Nup107, ENSMUSG00000085578, 4833417C18Rik, Arf4, Ear-ps4, Gm26724, Gtpbp2, Gm30381, 9130015L21Rik, Cks1b, Shc1, Gm36520, Stra6l, Tyw1, Hoxa7, ENSMUSG00000108076, ENSMUSG00000030337,
Tti2, Snord13, Maf, ENSMUSG00000097439, Ccr2, Mcm3, Nepn, Grip1os2, Kcnab3os, ENSMUSG00000064856, Reno1, Ubxn2a, H4c11, Gm41148, Gm35360, Mir688, Tfrc, Svil, Taf5, Tmem236, ENSMUSG00000103562, Snx5, Mgme1, Cst9, Tspyl3,
Sis, Gabpb2, Gm16740, Setdb1, 4933401H06Rik, Lrrc19, Pde4b, Mir6397, Akap9, Selenoi, Gm35315, Dao, Fzd10os, Fzd10, ENSMUSG00000108038, Gm20400, Gm5335, Gm45074, Zfp317, Alg9, Gm28064, ENSMUSG00000100530, Gm37954, Utrn, Nhsl1,
Gm48094, Gm31763, Rab5b, Chac2, B9d1, ENSMUSG00000060808, Snord118, Rpl9-ps1, Hoxb8, Hoxb5os, Mir10a, Krtap3-1, ENSMUSG00000065944, Abca8b, Cdc42ep4, Gm48896, Sec23a, Rbm25, Atp5mj, Tbce, H2bc8, H2ac8, Prl6a1, Gm47751, ENSMUSG00000051723,
Selenop, Fgd4, E4f1, ENSMUSG00000118642, 4931439C15Rik, Atp5f1c, Kin, Malrd1, ENSMUSG00000052371, Hoxd3, Gm13652, ENSMUSG00000100303, ENSMUSG00000111834, Depdc7, G630016G05Rik, ENSMUSG00000086328, AI847159, Hnf4g, 4931440P22Rik, ENSMUSG00000093507, Bpnt2, Nfib, Zdhhc21, Rbm47, Limch1,
1700016H13Rik, Sbds, Bcl7b, 2010310C07Rik, H4c16, Gm43969, Zfp524, Fiz1, Gm44973, Zfp146, Gm5113, AU020206, Eif3f, Mical2, Dusp4, Sdr42e1, Gm16164, Atp5mg, ENSMUSG00000111082, Sik3, Gm27156, Dnajc13, Gm10222, Gm28439, Gm28437,
Gm28438, Casp8, ENSMUSG00000094655, Smarcal1, ENSMUSG00000100336, Crb1, Mr1, Dusp23, Kmo, Gm37168, Gm6667, Taar9, Jmjd1c, Csnk1g2, 1810065E05Rik, Gid4, Atpaf2, Top3a, Smcr8, ENSMUSG00000086674, ENSMUSG00000075589, Krt222, Slc25a39, Nmt1, 5033421B08Rik,
Mipol1, Gm24066, Gm17821, Arid4a, 3110056K07Rik, ENSMUSG00000105924, Slc35b3, Gcnt2, ENSMUSG00000098836, ENSMUSG00000099323, Nid2, ENSMUSG00000114288, Gm35217, ENSMUSG00000090459, Dpysl2, Gm5464, ENSMUSG00000115548, Dct, Gm34150, Lgals2, Gm49613, Eci1, Rhot2, Ralbp1, Gm49871,
ENSMUSG00000117335, Lama3, Gm29200, Gm16345, Cep76, Psmg2, Smad4, Plcb3, Blnk, Cutc, Cox15, Kcnip2, ENSMUSG00000092966, Itprip, ENSMUSG00000117871, Gm25541, Gm13421, Slc25a25, Gm13470, Marchf7, ENSMUSG00000104570, Sestd1, Tcp11l1, Sema6d, 2310005A03Rik,
Mbnl1, Tmem144, Gm22642, H3c13, Gm42743, Gm20628, H2bc18, Prkab2, Gm43285, Tifa, Hadh, Clca3a1, Hook1, 9530080O11Rik, Usp1, Osbpl9, Gpbp1l1, Sfpq, Gm43812, Klhl5, ENSMUSG00000106947, Mrps18c, Helq, Gm43511, ENSMUSG00000049477,
Gm42993, Zkscan1, Zkscan5, Gm43553, Tfec, Rny1, ENSMUSG00000098536, ENSMUSG00000099068, Kbtbd12, Ccdc174, Gm44712, Tmf1, Tmcc1, Adipor2, Gucy2c, C2cd5, ENSMUSG00000086533, Gm15465, Akt2, Lgals4, Ceacam18, ENSMUSG00000109533, Gm45159, Gm45161, Cd2bp2,
Zfp689, B130055M24Rik, Srcap, 1700008J07Rik, ENSMUSG00000109598, Clrn3, Lig4, Gm7669, Defb37, Brf2, Stox2, Calr3, 1700030K09Rik, ENSMUSG00000090778, Gm23344, ENSMUSG00000094411, ENSMUSG00000095892, Slc51b, Trip4, Csnk1g1, ENSMUSG00000097777, ENSMUSG00000101209, Gm47113, Lactb2, Defb44-ps,
Mir5103, ENSMUSG00000102336, Gm11587, ENSMUSG00000093956, Arpc2, Slc35f5, Ppp1r15b, Gm26616, Gm37777, Ncf2, Ahctf1, Mtarc1, Iars2, Gm37785, Kcnk2, Plekhg1, Phactr2, Aig1, ENSMUSG00000111447, Cep57l1, Arid3a, Abhd17a, Gng7, Dusp6, Gm18409,
Mgat4c, Gm25342, 9230102K24Rik, Rab3ip, Gm47009, Nudcd3, A730071L15Rik, Upp1, ENSMUSG00000077621, Pttg1, Vdac1, Larp1, Gm12306, Ankrd40cl, Pip4k2b, Mir8102, Ormdl3, Cep95, Ddx5, Slc25a19, Myo15b, Greb1, Gm18939, Pnpla8, Gm47096,
ENSMUSG00000096349, Baz1a, Gm20403, Pcnx4, Gm47526, Psmc1, ENSMUSG00000113817, Gskip, Yy1, Gm34220, H2bc7, H2ac7, H2bc4, H2ac6, ENSMUSG00000104997, Fam50b, ENSMUSG00000113737, Gm47602, Atg10, Gm47577, Gm54655, ENSMUSG00000089785, Gpr15lg, Mapk1ip1l, Gm47694,
Tm9sf2, Myo10, Gm49077, ENSMUSG00000095792, Gm49066, Plec, Eif3d, Gm49553, 4930578M01Rik, Cela1, Gm36026, Pcbp2, ENSMUSG00000102297, Gm11172, Abcf3, Gm15760, Gm49518, Gm26569, Gm49404, Slc12a8, Gm15657, 4932412D23Rik, Gm15555, Gm10791, Chd1,
Gm5165, Pknox1, Snord52, H2-T3, Tfeb, Snrpd1, Fbxo38, Spink10, Mark2, Stx3, BC037704, Gm50394, Eif3a, Celf2, Gm13219, Gm38257, Ptf1a, ENSMUSG00000065644, Nrarp, Coq4, Trub2, Gm13572, Csrnp3, Gm13616, Cdca7,
Arhgap1, Zfp408, Ttc17, 2810002D19Rik, Mettl15, Knl1, Oip5os1, Terb2, Patl2, ENSMUSG00000103532, Nanp, Sys1, Ube2c, ENSMUSG00000086453, Zmynd8, Gid8, ENSMUSG00000074507, Tpd52l2, Zfp512b, Armc1, Hltf, Gm38197, Dcun1d1, Gm5148, Foxo1,
Gm26671, Tiparp, Mir8120, Rsrc1, Map9, Tmem154, Polr3gl, Mir669n, Alg14, Gm33651, Gm43616, Lmo4, ENSMUSG00000105797, Gm11835, Dnajb5, Gm12492, Zbtb5, 1700055D18Rik, Tmem69, ENSMUSG00000077323, Gm28872, Gm13061, Crybg2, Pdik1l, Mir6403,
Zbtb40, Dhrs3, Abcb1a, Tomm7, Slc4a1ap, Supt7l, Gm42966, ENSMUSG00000106136, Tbx3, ENSMUSG00000105787, ENSMUSG00000084934, Actb, Gm27033, Ahcyl2, Mrps33, Casp2, Gsdme, Gm32479, ENSMUSG00000098749, Mir196b, Fabp1, Gm44436, Cdca3, Usp5, Cmas,
Mir3569, Slc7a9, ENSMUSG00000087914, Gm44794, Gm44690, Art5, Zfp143, ENSMUSG00000073867, Aqp8, Mylpf, Tbc1d10b, Bnip3, Cdhr5, Gm32540, 2610005L07Rik, Gm45693, Nr2c2ap, Kxd1, Jund, Gm38270, Aktip, Gm37609, Fbxo31, Mmp27, Plppr2,
Dlat, ENSMUSG00000111621, ENSMUSG00000097241, Elovl4, Snhg5, Ppp2r3a, Enox2, Rnf128, Gm16041, Gm38380, ENSMUSG00000101227, Fam135a, Spata31e2, Phf3, ENSMUSG00000102984, Pdcl3, AI597479, Tgfbrap1, Col5a2, Gm18303, Gm8357, 9330175M20Rik, Gm20257, Carf, Xrcc5,
Gm29358, Usp40, Scly, Farp2, B230216N24Rik, Cdh7, Gm37510, Ccnt2, 2900009J06Rik, Lct, Dars1, Pm20d1, Mir135b, Timm17a, Gm37759, ENSMUSG00000097448, Nr5a2, Gm37293, Gm37101, Pla2g4a, Sec16b, Gm38256, Gm24940, Gm36945, Alyref2,
ENSMUSG00000094668, Gm7804, Gm38359, Trp53bp2, ENSMUSG00000073482, Gm37223, Eprs1, ENSMUSG00000097261, ENSMUSG00000104394, Taar2, Gm53002, Gm47930, Ncoa7, Gm18671, ENSMUSG00000111293, Pdss2, Ascc3, Nus1, ENSMUSG00000112592, Hnrnph3, Pbld2, Pbld1, Mypn, Ank3, Misp,
Mir6910, Polr2e, Tcf3, Dapk3, Pip5k1c, 1500009L16Rik, Chpt1, Arl1, Gm4925, Gm29684, ENSMUSG00000112627, ENSMUSG00000104443, Grip1os1, Lemd3, Rdh9, Cs, Rpl41, Erbb3, Gm11401, Commd1, Commd1b, Zfp62, Hnrnph1, Trappc2b, Uqcrq,
Sowaha, ENSMUSG00000054450, Lyrm7, Hint1, Lypd8l, Chrnb1, Gm22927, Tmigd1, Rpl23a, ENSMUSG00000065676, Supt6, Gm17268, ENSMUSG00000098943, ENSMUSG00000105025, ENSMUSG00000099291, ENSMUSG00000104856, Tom1l1, B230206L02Rik, Kat7, Gm11520, Hoxb9, Hoxb3, Sp2, Scrn2, Mir6927,
Krtap3-3, Krtap2-4, Jup, Rpl27, Mettl2, E030025P04Rik, Gm11674, Tsen54, Srp68, ENSMUSG00000088670, Hbp1, Agmo, Gm15901, Gm40418, Snx6, Gm38103, Foxa1, Mia2, Rpl21-ps3, Rpl17-ps3, Gm47290, Gm48866, Jkamp, L3hypdh, Dhrs7l,
ENSMUSG00000112784, Rab15, Gm24775, Gm25926, Med6, Pcnx1, Ifi27, ENSMUSG00000088789, Mir3069, Akr1e1, Pitrm1, Gm8725, Vmn1r198, Btn1a1, H3c7, H2bc9, H3c4, H4c1, H1f1, H3c1, ENSMUSG00000087220, Gmds, ENSMUSG00000113965, Eci2, Ranbp9,
Secisbp2, Simc1, Kif27, Slc28a3, Mir3074-1, Mir24-1, Gm30709, Zfp87, Gm26965, Gm8227, Gm48302, Fam151b, Serinc5, Homer1, Ankra2, Utp15, Gm47158, Trappc13, Trim23, Shld3, Gm48265, Pdhb, Slc4a7, Oxsm, Gm47794,
Dennd6a, Il17rd, A930038B10Rik, Gch1, Ap5m1, Gm16973, Il17d, Eef1akmt1, 1700039M10Rik, Ints6, Wdfy2, Mir8098, Esco2, Bnip3l, Tsc22d1, ENSMUSG00000115455, Gm33121, Lmo7, Ndfip2, ENSMUSG00000085615, Golph3, Gm49276, Gm49685, Dnah5, ENSMUSG00000115576,
Ptk2, Rbfox2, Triobp, Fbln1, ENSMUSG00000043329, Smagp, Eif4b, Cbx5, Hnrnpa1, Dnase1, ENSMUSG00000084790, Atf7ip2, Spidr, Slc25a1, Magef1, Senp2, Bcl6, Gm37419, Gm26834, Ppp1r2, Tnk2, 1700119H24Rik, Cstdc6, Gramd1c, Naa50,
Atp6v1a, Usf3, Cfap44, Boc, Cd96, Gm29686, Nit2, Gm20942, Hspa13, Hemk2, 1600002D24Rik, ENSMUSG00000096780, ENSMUSG00000116644, 1700010I14Rik, Psmb1, BC002059, Zfp960, Prss30, Kctd5, Amdhd2, Ift140, Cramp1, Cmtr1, Zfp870, Trim31,
Mep1a, Srf, Satb1, Uhrf1, Gm20703, Gm41611, Lpin2, Lclat1, Slc30a6, Gm50029, Srsf7, Ttc39d, Gm24240, Cul2, Arhgap12, Epc1, Rnf125, Mapre2, Myo7b, Bin1, Gm22788, Gm50199, Sra1, Tmco6, Gm26672,
Pcdhga11, ENSMUSG00000118002, Gm52973, Gramd2b, Tcf4, 4930503L19Rik, Poli, ENSMUSG00000117984, Timm21, Gm50267, Gm45871, Tmem138, Cyb561a3, Osbp, Gm16274, ENSMUSG00000118270, Ostf1, Nmrk1, ENSMUSG00000096796, Smarca2, Asah2, Sgms1, Tnks2, Zdhhc16, Exosc1,
Slc25a28, Ldb1, Cyp17a1, Gm50187, Dclre1a, Nhlrc2, Ccdc186, Emx2, Gm50411, Gm37520, Arl5b, Tubb4b, ENSMUSG00000084908, ENSMUSG00000085201, Zeb2, Zeb2os, ENSMUSG00000098566, Epc2, Rnd3, Nmi, Myo3b, Sp5, ENSMUSG00000082152, Gm13711, Or5m13b,
Gm20734, Or8y2-ps1, Hsd17b12, Ehf, Pax6os1, Lin7c, Slc12a6, Arhgap11a, Aqr, ENSMUSG00000086462, Ganc, Gm22953, Ctdspl2, Mageb3, Ckap2l, Gm14023, Gm17374, Srxn1, Pofut1, Plagl2, Eif2s2, a, Norad, ENSMUSG00000104628, Snx21,
ENSMUSG00000087684, Pck1, Vapb, Zbtb10, Pag1, Gm37979, Hps3, Tnik, Mecom, Mynn, Lrrc31, Pik3ca, ENSMUSG00000085655, ENSMUSG00000106096, ENSMUSG00000106000, Gm42898, Tm4sf4, Rbm46, Lrat, Sema4a, Efna1, Them4, Bola1, Gm43848, Rbm15,
Gstm6, Gm38395, Gclm, Camk2d, Ank2, Mir367, Mir302d, Mir302c, Mir302a, Mir302b, Gm43524, ENSMUSG00000105327, Adh6a, Clca3b, Lyrm2, Ndufb6, Nol6, Ccdc107, Rmrp, Zcchc7, Anks6, Tmem38b, Gm12506, E130308A19Rik, Gm11250,
Gm11408, ENSMUSG00000083219, Gm12602, Cyp2j15-ps, Atg4c, ENSMUSG00000070891, Ube2uos, Dab1, Tmem61, Acot11, Elavl4, Tesk2, Kif2c, St3gal3, Hyi, Zfp691, Exo5, Bmp8a, Wasf2, Clic4, Hnrnpr, Luzp1, Tmco4, Gm42675, Gm31752,
Phtf2, Tmem60, Fgl2, Gm5575, Rnf4, Rgs12, Acox3, Gm24878, Wdr1, Fbxl5, Gm43182, Gm36017, ENSMUSG00000105136, Gm43200, 5033403H07Rik, ENSMUSG00000106768, ENSMUSG00000093070, Shisa3, Gm43230, Fryl, Gm42732, Rasl11b, Tmprss11e, Gm43145, ENSMUSG00000090146,
Gm26519, Btbd8, Ankrd13a, 4930515G01Rik, ENSMUSG00000094377, ENSMUSG00000090728, ENSMUSG00000118628, Gm15842, Fam216a, Gpn3, Anapc5, Gm36667, Syna, Tbl2, Hip1, Cnpy4, Taf6, Gm43460, Gm42531, ENSMUSG00000097321, Gm20617, Capza2, Slc13a1, Zc3hc1, ENSMUSG00000083728,
Fmc1, Mgam, Gm44141, Gm45738, Zfp746, Gm15050, Hoxa3, Gm28308, Nt5c3, Abcg2, Vmn1r39, Gm17825, Usp39, Copg1, Tpra1, Eogt, Gm43912, Aicda, Pik3c2g, Gm31108, Bmal2, Tfpt, Prpf31, Isoc2a, Vmn1r85,
Ccdc9, Rpl7a-ps8, Irgq, Gm53033, Cic, Eid2b, Gmfg, Samd4b, Hnrnpl, Gm44702, Fam98c, Zfp568, Cox6b1, Gpi1, Cep89, Faap24, Gm37452, Uri1, Gm17983, Etfb, Etfbl, Rras, Pih1d1, Saa3, ENSMUSG00000109039,
Gm36633, 1700011C11Rik, Gm44738, 4930533N22Rik, Whamm, Zfand6, Gm45220, Rab30, Ddias, Prcp, Dgat2, ENSMUSG00000109559, Anapc15, Rnf121, Or52d1, Trim30d, Or52ac1, Gm45632, Trim3, Stk33, Gm37518, Gm44855, Zfp747, Wdr11, ENSMUSG00000110026,
Gm45339, Gm6471, Trappc5, Gm45231, Slc10a2, Tnfsf13b, Xkr5, Vps36, Plat, Tcim, ENSMUSG00000110351, ENSMUSG00000109603, Adgra2, Gm45350, 4930555F03Rik, 1190028D05Rik, Psd3, ENSMUSG00000110514, Pbx4, Borcs8, Rfxank, Gypa, Tecr, Ddx39a, Gcdh,
Gm10637, Nup93, Katnb1, Gm45853, ENSMUSG00000110497, Gm38379, Cwf19l2, Casp4, Zfp426, Atg4d, Gm39302, Swsap1, Siae, Spa17, Tbrg1, Trim29, Rps25, Trappc4, Bud13, Tex12, Nptn, Gm17853, Calml4, ENSMUSG00000095738, Mir190a,
Rnf111, Gm37879, Mlip, Myo6, Ibtk, ENSMUSG00000103715, Gm17944, Gm22717, Plscr1, Gm5370, Rbp2, Stag1, Gm37200, Rhoa, Tcta, Gpx1, Gm37401, Dhx30, ENSMUSG00000110751, Gm47173, Suv39h1, Gm14764, Heph, Med12, Nono,
2010106E10Rik, Gm25170, Gm15166, Gm7357, Mrpl15, ENSMUSG00000048538, Gm18300, Gm37569, Sulf1, ENSMUSG00000099183, Eloc, D030040B21Rik, Smap1, Sdhaf4, ENSMUSG00000102495, Gm24732, Gm23453, Mir6896, Uggt1, ENSMUSG00000077939, Vwa3b, Mgat4a, Tsga10, Gm23722, ENSMUSG00000101702,
Gm37242, Osgepl1, Gm37370, Sgo2a, Als2, Cdk15, ENSMUSG00000089276, Fam117b, Ica1l, Pard3b, Ino80d, Ino80dos, Cmklr2, 1700039I01Rik, Zdbf2, Creb1, Plekhm3, Pikfyve, Idh1, Gm28923, Gm15826, Ikzf2, ENSMUSG00000094050, Catip, Cfap65,
ENSMUSG00000099364, Ccl20, 9930111H07Rik, Psmd1, Gm37447, Kcnj13, Neu2, Gm15368, Spp2, Ube2f, Gm28381, Asb1, Thap4, ENSMUSG00000101952, ENSMUSG00000103973, Gm37642, ENSMUSG00000095955, ENSMUSG00000080345, Gm26078, ENSMUSG00000101348, Gm28404, ENSMUSG00000101330, Gm20753, Serpinb7, Gm24553,
Clasp1, Rnu4atac, ENSMUSG00000107722, Gm37219, Steap3, Gm37064, Nucks1, Nuak2, Gm38308, Gm38140, Tmem183a, Gm26642, Gm24086, Gm26936, Gm18553, F13b, ENSMUSG00000095238, Gm5703, ENSMUSG00000101011, Tpr, Odr4, Gm37671, Lamc2, Rnasel, C230024C17Rik,
Stx6, Gm7412, ENSMUSG00000103289, Gm37328, Gm38329, Cenpl, Dars2, ENSMUSG00000089353, Fmo1, Gorab, 1700029M03Rik, Gpa33, Ccdc190, ENSMUSG00000096310, Tomm40l, Ndufs2, Ufc1, Dedd, Slamf1, Igsf9, Fcer1a, ENSMUSG00000103636, Sde2, Gm37406, Taf1a,
Rab3gap2, 2010103J01Rik, Gm38268, Gm37272, Esrrg, Flvcr1, Gm2272, Nek2, Gm38037, ENSMUSG00000084631, Cnksr3, Ppil4, Ginm1, ENSMUSG00000096790, Gm37299, ENSMUSG00000019865, Vta1, Gm47729, Ifngr1, Ahi1, ENSMUSG00000044268, Raet1e, H60b, Tbpl1, LOC139637970,
Vnn3, Smlr1, Gm29571, Gm48159, Nkain2, Sult3a2, Gm47445, ENSMUSG00000097742, Traf3ip2, Rpf2, ENSMUSG00000065870, Snord3a, Amd1, Cdk19, ENSMUSG00000086434, Scml4, Pam16l, Gm47378, Gm48332, Rfx6, Gm48055, Ranbp2, Gm17542, Psap, Sgpl1,
Tysnd1, Gm16128, Ctnna3, Reep3, Egr2, Ipmk, Gucd1, Ggt5, Gstt2, Mcm3ap, Ybey, Wdr18, Tmem259, ENSMUSG00000095615, Abca7, Sf3a2, Plekhj1, Mir5615-2, Mir5615-1, Tjp3, Washc3, Slc25a3, Gm47993, ENSMUSG00000090159, Gm16155,
Gm47708, Eea1, Gm48884, LOC118567817, Cep290, Tmtc3, Zc3h11d, Rassf9, Gm22339, Gm47472, Phlda1, Gm47519, Tspan8, Cnot2, Myrfl, Gm32235, ENSMUSG00000096357, Saxo6, Grip1, Irak3, Llph, Gm37505, Gm15961, Gm36041, 1700025K04Rik,
Gm4178, ENSMUSG00000086499, Rdh1, Rdh16f1, Myl6, Tmt1b, Or6c205, Or6c206, Or6c208, Or6c3, Or6c66b, Or6c209, Or6c211, Or6c6c, Or6c219, Or9k2b, Gm31793, Limk2, Gm11945, 4921536K21Rik, Dusp18, ENSMUSG00000083838, Gm11960, Gm11969, Tmed4,
Ppia, ENSMUSG00000104244, 4933406G16Rik, Sertad2, Gm12037, ENSMUSG00000093168, Cct4, Pus10, Pex13, Papolg, ENSMUSG00000084769, Rtn4, Bod1, Mat2b, Nudcd2, Hmmr, Adam19, Sgcd, Mgat4b, Gm12207, Csf2, Rapgef6, 2010001A14Rik, Gm12258, Trim11,
2310058D17Rik, Prss38, ENSMUSG00000085551, Rasd1, Alkbh5, Gm12949, Tvp23b, Per1, Atp1b2, Fxr2, Gm12309, Tnk1, Phf23, Med31, Ankfy1, ENSMUSG00000089224, Rps12-ps19, Prpf8, Abr, Gosr1, Fam222b, Traf4, Gm25867, Lig3, Gm11423,
Ddx52, Gm11437, Acaca, Gm11439, Dynll2, Col1a1, Pdk2, Gngt2, Hoxb5, Mrpl10, Lrrc46, Krtap4-2, Krt36, Tubg2, Coa3, Becn1, Tmem106a, ENSMUSG00000064702, ENSMUSG00000065251, Fzd2, Hexim2, Lrrc37, Arf2, Dcaf7, Ddx42,
Ccdc47, Smarcd2, Polg2, Amz2, Cpsf4l, Rab37, Tmem94, Acox1, Ten1, Mfsd11, Tmc6, Timp2, Card14, Rptor, ENSMUSG00000043993, Gm11792, Gm9077, Wdcp, ENSMUSG00000111898, Slc7a15, Gm26449, Gm49326, Gm49331, ENSMUSG00000116815, Gm48035,
Rrm2, Ahr, Agr2, Gm24069, Dock4, Zfp277, Lrrn3, Prkd1, Gm22663, Gm47431, ENSMUSG00000064489, Gm47720, Gm527, ENSMUSG00000113674, Sos2, 4930447C04Rik, ENSMUSG00000077785, Mir5135, Gpx2, Gm17194, Rad51b, Zfyve26, 9430078K24Rik, Erh, Slc39a9,
Ccdc177, Mir3067, Gm28370, Synj2bp, S2bpcox16, Gm17191, ENSMUSG00000091947, Numb, Acot5, Acot6, Gm38355, Gm46369, Acyp1, Slirp, ENSMUSG00000079036, 3200001D21Rik, ENSMUSG00000086689, Gm8378, Gm25486, Gm48296, D130020L05Rik, Lgmn, Gm17032, Tmem179, Gm48079,
D230030E09Rik, Net1, Gm47904, Akr1c19, Akr1c6, ENSMUSG00000094772, Gm35413, ENSMUSG00000080562, B230303A05Rik, ENSMUSG00000094754, Gm48624, H2ac15, H2bc15, ENSMUSG00000105580, H2bc11, H2ac11, ENSMUSG00000105433, Vmn1r192, ENSMUSG00000082540, C230035I16Rik, ENSMUSG00000104750, H3c6, ENSMUSG00000104771, H4c3, Slc17a4,
ENSMUSG00000085603, Prl3c1, Gm34639, Gm22126, ENSMUSG00000098481, Eef1e1, Dtnbp1, Nup153, ENSMUSG00000091383, ENSMUSG00000106200, Cks2, Gm26651, Pcbd2, Hnrnpk, Naa35, Gm47825, Fbp2, 1700024I08Rik, Zfp708, Rslcan18, Zfp595, Zfp58, Gm48556, Gm36529, Erap1,
Cast, Gm3926, Slf1, 2210408I21Rik, ENSMUSG00000114639, Gm38349, 9330111N05Rik, Gm4211, Rps23, F2rl1, Gfm2, Nsa2, 2310005E17Rik, Gm29501, Tnpo1, Cartpt, Ccnb1, Gm36994, ENSMUSG00000114717, Mast4, Gm48684, Gm15322, Il6st, Snx18, Gm47463,
Gm47462, Hmgcs1, Fam3d, Gm47797, Top2b, Rtraf, Synpo2l, Sec24c, ENSMUSG00000095087, Adk, Kat6b, Zfp503, Gm26660, ENSMUSG00000114553, Nek4, Glt8d1, Spcs1, ENSMUSG00000088487, Oxnad1, Timm23, Parg, Gm49202, Sh2d4b, Tspan14, ENSMUSG00000086124,
ENSMUSG00000082475, Gm48986, Gm49204, Or4k1, Or4q3, Or11h7, Prmt5, Bcl2l2, Gm20521, Dcaf11, ENSMUSG00000053588, Psme1, Gm49299, Tinf2, Gm49067, Sdr39u1, Cpap, ENSMUSG00000114952, Fgf9, Rcbtb1, Shisa2, Ebpl, Fdft1, Mtmr9, Clu,
Gm20667, ENSMUSG00000114396, Med4, Epsti1, Diaph3, Gm23509, ENSMUSG00000089041, ENSMUSG00000094275, Gm49000, Mir18, Mir19a, Mir20a, Mir17, Mir17hg, 1700044C05Rik, Mbnl2, Dock9, ENSMUSG00000087221, Ttc33, ENSMUSG00000087532, Gm49240, ENSMUSG00000115266, Gm49122, Gm35496, Gm37815,
Gm49191, ENSMUSG00000115840, Retreg1, Gm49265, ENSMUSG00000068964, Ropn1l, Gm49208, ENSMUSG00000115127, Zfp706, Gm15941, Gm49397, Oxr1, Eif3e, Emc2, Gm10373, Gm23665, ENSMUSG00000115775, Trps1, Mir1907, Dscc1, Gm9920, Has2os, Atad2, Ndufb9, Tatdn1,
ENSMUSG00000115062, Washc5, Nsmce2, ENSMUSG00000095939, Tmem71, Top1mt, Zfp707, ENSMUSG00000115946, Smpd5, Oplah, Vps28, Kifc2, Zftraf1, Apol10c-ps, Foxred2, Ankrd54, Eif3l, Gtpbp1, ENSMUSG00000064409, Atf4, Mrtfa, 8430426J06Rik, Slc25a17, Rangap1, Rrp7a,
Mcat, 9430014N10Rik, Scaf11, Asb8, Or8s8, Ddx23, Rhebl1, Gm4544, Hoxc12, Gtsf1, Zfp263, Cdip1, Ubald1, ENSMUSG00000087168, Usp7, Dexi, Txndc11, Bfar, Pphln1-ps1, ENSMUSG00000116676, Slc7a4, Ranbp1, Trmt2a, Klhl24, Ap2m1,
Liph, Mb21d2, Hes1, Lsg1, Bdh1, Gm15743, Gm49662, ENSMUSG00000095851, B4galt4, Ccdc191, Qtrt2, Gtpbp8, Dppa2, Bbx, Gm5487, Nfkbiz, Adgrg7, Tbc1d23, Gm45071, Or5h18, Or5ac19, 4930547E14Rik, Arl13b, 1700063K16Rik, Mirlet7c-1,
ENSMUSG00000102267, Gm25038, Tmprss15, ENSMUSG00000098604, Gm21970, Pigp, ENSMUSG00000117289, Igsf5, Gm49948, Fam3b, Gm16569, Gm41517, ENSMUSG00000023809, Mpc1, Sft2d1, 4930506C21Rik, Gm49987, T, Thbs2, Zfp820, Zfp946, Zfp40, Paqr4, 9530082P21Rik, Srrm2,
Tbl3, Msrb1, Uqcc2, Mir7216, ENSMUSG00000066170, Lhfpl5, ENSMUSG00000118119, Tff3, Gm50103, Cyp4f40, Zfp952, H2-Q2, Trim26, Slc25a27, Cyp39a1, Aars2, Ubr2, Chaf1a, Hdgfl2, Mtcl1, Gm49939, ENSMUSG00000097282, Tgif1, ENSMUSG00000117187, Strn,
Heatr5b, Gpatch11, ENSMUSG00000117446, Ppm1b, 1110020A21Rik, Gm50039, Crem, ENSMUSG00000117548, ENSMUSG00000117530, Kctd1, Gm15485, Ttr, Gm16090, ENSMUSG00000117526, Sap130, Wdr36, Nrep, Gm10549, Hspa9, Sil1, Gm50149, Cystm1, Pfdn1, Eif4ebp3, Hars1,
Hars2, Zmat2, Diaph1, Fchsd1, Prelid2, Tcerg1, Gm10542, Gm18652, Gm19466, Gm37337, ENSMUSG00000105951, Hmgxb3, Csnk1a1, Txnl1, Wdr7, Gm50354, Gm50353, Gm50156, Gm4402, Dynapl1, Mir6357, Gm6995, Epg5, Hsbp1l1, Ctdp1,
Gm47272, Sall3, Gm27239, 4930445N18Rik, Cndp2, Gm50389, Ppp6r3, 1810055G02Rik, Gm36608, Acy3, Syt12, 2010003K11Rik, Gm16538, ENSMUSG00000098462, Mir192, Mir194-2, Gm14968, Lgals12, ENSMUSG00000024761, Zbtb3, Ganab, Mta2, ENSMUSG00000114220, Tut1, Fads2,
Fads1, Ms4a10, Or5an1b, ENSMUSG00000091014, Cep78, C130060C02Rik, ENSMUSG00000088601, ENSMUSG00000047168, Insl6, Fas, Ifit1bl1, Pank1, Cpeb3, Cep55, ENSMUSG00000069554, Gm23300, Gm8717, Cyp2c53-ps, Zfp518a, Lcor, Hpse2, ENSMUSG00000025194, Dnmbp, Gsto1, Xpnpep1,
ENSMUSG00000097636, 4833407H14Rik, Smc3, Gm50402, Adra2a, Tcf7l2, Pnliprp2, Cacul1, ENSMUSG00000092655, Camk1d, Taf3, 8030442B05Rik, Skida1, Mllt10, Commd3, Gm13348, Gm13340, Pdss1, ENSMUSG00000069136, ENSMUSG00000081519, Gm13415, Ndor1, Tprn, Brd3, Gm13402,
Rapgef1, Tbc1d13, Gpr107, D330023K18Rik, Fubp3, Pomt1, ENSMUSG00000086216, Dpm2, Mir1954, Hspa5, Ttll11, Or1j19, Mir5128, Ppp6c, Kynu, Mir5129, Gm13479, Orc4, Mbd5, Gm13494, Rif1, Gm13582, Psmd14, Gm13619, ENSMUSG00000086699,
ENSMUSG00000084794, Rapgef4, Rps13-ps8, Hoxd8, Zfp385b, Nup35, Tfpi, Btbd18, Med19, Tmx2, Gm28635, Timm10, Or5aj1-ps1, Or5g24, Or5ap2b, Gm24037, Or5m11b, Or5m5, Or8u8, Or8k3, Or8k42-ps1, Or8k41, ENSMUSG00000111105, Or8k39, Or8k40,
Or5t17, Or5aq7, Or5as1, Or12e1, Or10ag2, ENSMUSG00000082908, Or5w13, Or9m1b, Or5d18, Or5d43, ENSMUSG00000080713, Or4p22, Or4s2b, Or4c103, Or4c109, Or4c119, Or4a77, ENSMUSG00000081248, Ambra1, Phf21a, ENSMUSG00000084906, Hipk3, Platr14, Pax6, Gm29053,
BB218582, Gm13901, Or4k37, Or4k40, Or4f57, Fmn1, ENSMUSG00000085448, 3110099E03Rik, Meis2, Ccdc32, Ppp1r14d, Nusap1, Oip5, Mapkbp1, Ehd4, Tmem87a, Tgm7, Ckmt1, Ell3, Hypk, Serinc4, Slc28a2, Cops2, Galk2, Mall,
Bub1, Polr1b, Snrpb, Ap5s1, Gm14052, Gm36967, Flrt3, Gm11763, Gm14119, Zfp1001, Tbc1d20, ENSMUSG00000084935, Mcts2, Kif3b, Gm14216, Cep250, Rbl1, Ctnnbl1, Tgm2, Lpin3, Gm16751, Gm11451, Gm25881, Gm25512, Zfp663,
ENSMUSG00000085274, Prex1, Ddx27, Adnp, Pfdn4, Gm16796, Stx16, Prelid3b, ENSMUSG00000078872, Mrgbp, Rtel1, ENSMUSG00000077829, Gm23592, ENSMUSG00000103399, Impa1, ENSMUSG00000104177, ENSMUSG00000088546, Ralyl, Naaladl2, Dnajc19, Sox2ot, Bltp1, ENSMUSG00000087457, Larp1b, ENSMUSG00000088535,
Elf2, Naa15, ENSMUSG00000104339, Gm38132, Gm38034, Gm6394, Rnf13, 1700007F19Rik, ENSMUSG00000104586, Gm37579, Gm38208, Rap2b, Gm37696, Gm9701, Plch1, Lekr1, Nmd3, Gm20356, Gm37685, Rapgef2, Mnd1, Prss48, Mef2d, Khdc4, Gm43714,
ENSMUSG00000104333, Gm43713, Dap3, Fdps, ENSMUSG00000105204, Hax1, Gm19710, Rab13, Gatad2b, Ilf2, Chtop, ENSMUSG00000096133, Lce3b, Tnfaip8l2, Golph3l, Gm42671, Ensa, Ciart, Acp6, Hmgcs2, Gm43024, Mab21l3, Gm18894, Nras, Gm43259,
Gm43329, Ahcyl1, Csf1, ENSMUSG00000106426, ENSMUSG00000106359, ENSMUSG00000105872, ENSMUSG00000087357, Cyb561d1, Tmem167b, Taf13, Gm43097, Dph5, A930005H10Rik, Gm29151, Rtca, 1700061I17Rik, Gm19243, Snx7, Gm43410, Rwdd3, Gm43823, Mir760, Bcar3, ENSMUSG00000106059, Arln,
4933405D12Rik, Usp53, Gm43327, Egf, Rpl34, Gm42997, Gimd1, Gm42874, Cxxc4, Nfkb1, Gm43356, Gm567, Adh1, Eif4e, Mir1956, Gm24457, Gm43447, Gm16215, Clca4b, Gm25627, Ctbs, Gng5, Rpf1, Prkacb, Gm42949,
Ptgfr, Gm43618, Miga1, Gm42967, ENSMUSG00000058508, Msh4, Gm43487, Chchd7, Plekhf2, Rad54b, Cdh17, Gm11859, Wwp1, ENSMUSG00000086071, Coq3, Klhl32, Pnrc1, Mir873b, Dcaf12, Vcp, Unc13b, Gne, Gm829, Aldh1b1, Tdrd7,
Hemgn, Nans, Stx17, Baat, Aldob, Rnf20, ENSMUSG00000083735, Fktn, ENSMUSG00000087614, ENSMUSG00000073846, D630039A03Rik, Txn1, Or2k2, Ecpas, ENSMUSG00000081755, ENSMUSG00000081053, Slc31a2, Pole3, 4933430I17Rik, Atp6v1g1, Tlr4, Gm11228, Mpdz, Ccdc171, Gm12419,
Sh3gl2, Haus6, Ifna9, Klhl9, Ifna4, Mir31, Gm12655, ENSMUSG00000085710, Patj, Gm12852, BB031773, Insl5, Mier1, Gm44037, ENSMUSG00000083780, Scp2, Gpx7, Zfyve9, Eps15, ENSMUSG00000028698, Med8, Szt2, Cdc20, 2610528J11Rik, Scmh1,
Nfyc, ENSMUSG00000089588, Rragc, Gm12905, Ago1, Zscan20, Ptp4a2, Gm12962, Rcc1, Map3k6, Nr0b2, Gpatch3, Rps6ka1, Hmgn2, Rcan3, Gale, Kdm1a, 1700037C06Rik, Gm13001, Cdc42, Gm13010, Ubr4, Gm13016, Necap2, Gm13053,
Pramel13, Errfi1, Tnfrsf9, Hes3, Tmem52, Mib2, Gm16008, Gatad1, Cldn12, Gm43219, Sri, Abcb1b, Gm5106, Crot, ENSMUSG00000099209, Gm37153, Gm42680, ENSMUSG00000085352, ENSMUSG00000096936, Gnat3, Gsap, Abcb8, Slc4a2, Prkag2, 2900005J15Rik,
Galnt11, ENSMUSG00000054116, Gm43611, Nom1, Zfp512, ENSMUSG00000106950, Mrpl33, ENSMUSG00000093885, ENSMUSG00000081618, ENSMUSG00000106896, Nop14, Grk4, Tbc1d14, Bloc1s4, Gm43701, Wfs1, Slc2a9, C1qtnf7, Gm42536, Gm42767, Gm43015, Gm10440, Gm42479, Gm42639, Gm8182,
Gm15819, Tlr1, Gm43311, Gm42729, Phox2b, Gabrg1, Nipal1, Lnx1, ENSMUSG00000085657, Srd5a3, Gm43658, Cracd, Aasdh, Gm43594, Tecrl, Cenpc1, Gm16579, Gm43055, Ugt2b35, Odam, Cox18, Rassf6, Thap6, ENSMUSG00000088949, Cxcl9,
ENSMUSG00000060183, Septin11, Gm43173, Paqr3, ENSMUSG00000104545, Vamp9, Gpat3, ENSMUSG00000087611, Mapk10, Hsd17b11, Zfp951, ENSMUSG00000106438, Snord21, Gm22270, Dr1, Fbrsl1, Gm42596, Pus1, Chek2, Hscb, Cmklr1, Sart3, Iscu, Gm42797, ENSMUSG00000086302
